Organism: Homo sapiens
Source: Harmonizome dataset PFOCR Pathway Figure Associations 2024
Set type: pathway
Association: protein-pathway associations extracted from figures in published literature
Measurement: association by literature curation

Genes (15):
- ATE1 (arginyltransferase 1)
- NTAN1 (N-terminal asparagine amidase)
- RGS1 (regulator of G protein signaling 1)
- RGS10 (regulator of G protein signaling 10)
- RGS11 (regulator of G protein signaling 11)
- RGS13 (regulator of G protein signaling 13)
- RGS17 (regulator of G protein signaling 17)
- RGS18 (regulator of G protein signaling 18)
- RGS2 (regulator of G protein signaling 2)
- RGS3 (regulator of G protein signaling 3)
- RGS4 (regulator of G protein signaling 4)
- RGS5 (regulator of G protein signaling 5)
- RGS6 (regulator of G protein signaling 6)
- RGS7 (regulator of G protein signaling 7)
- RGS8 (regulator of G protein signaling 8)

Gene set: PMC2981398__F1
Role of the N-end rule pathway in RGS protein degradation (Pathway Figure Optical Character Recognition, )
Study: PMC2981398
Link: https://pfocr.wikipathways.org/figures/PMC2981398__F1.html
